Polar cataract
Homo sapiens, DisGeNET, all sources

UMLS: C2025392
Class: Congenital Abnormality

Score 0.1 to 0.3 (1):
PEX5

Score below 0.1, mostly text-mined (8):
CRYAB, GJA3, CRYBA1, CRYGD, HP, PITX3, PLXNA2, CHMP4B
